mosaic variegated aneuploidy syndrome 2
Rattus norvegicus, Alliance of Genome Resources disease annotations

A mosaic variegated aneuploidy syndrome that is characterized by slowly before and after birth and typically normal head size and that has material basis in homozygous or compound heterozygous mutation in the CEP57 gene on chromosome 11q21.

Identifier: DOID:0080142
Synonyms: CEP57-RELATED CONDITION; MVA2
Parent terms: is a autosomal recessive disease; is a mosaic variegated aneuploidy syndrome
Evidence codes: IEA electronic annotation

Associated genes (1):
- Cep57 (centrosomal protein 57): implicated via orthology, IEA based on CEP57 (Hsa)
